ZNF202 (zinc finger protein 202)
Homo sapiens, ChEA3, GTEx co-expression library

Content: the 300 genes whose expression follows the factor's most closely across GTEx samples

Co-expressed genes (300):
NCOA5, DDX55, ENTR1, KRI1, GCN1, CDK13, NOM1, NOL8, ZNF384, UTP6, ZCCHC8, ZNF502, PDCD11, ACIN1, DDX23, PGBD2, DDX27, MGA, DGCR8, NOP2, TAF4, EIF3B, SRCAP, LIG3, PCID2,
NOL6, TEX10, AMMECR1L, LTO1, SETDB1, NOP56, SF1, EDRF1, CHTOP, POLG2, XPO5, TASOR2, CAD, TXLNA, ZNF782, SRSF6, CAPN15, TRMT1, BRPF1, DDX56, ZSCAN9, SETD1A, ZSCAN25, ZNF140, AGAP5,
ATP13A1, ZNF598, RNF214, RRP1B, CLK2, INTS8, ILF3, WDR33, DUS3L, CHERP, NUP160, WDR5, POLR1C, ADNP, CXXC1, ZNF783, POLR1B, RBM14, PPP4R3A, TBCCD1, HEATR1, SECISBP2, LSG1, ACTR5, U2AF2,
ZNF525, UPF1, NAA16, DDX39B, ZNF7, BRD2, TWNK, TRMT13, TRIM28, SSRP1, EEF1D, ANKHD1, ZC3H11A, MYBBP1A, POLR3D, NOL11, DHX16, EP400, HAUS5, DCTN6, RIOK1, IQCB1, POM121, PCF11, ZNF485,
DAZAP1, NUP35, TCOF1, SETD2, GABARAPL2, ZC3H4, RBM4, PHRF1, EIF2B4, DDX31, NSUN2, ZNF830, TOE1, MORC2, MED17, WDR46, CNOT3, NFRKB, SCAF4, TAF5, E2F4, ZBTB35, BCS1L, AUP1, ZMYM1,
PRP4K, DCAF4, SNRNP200, NOC2L, AFG3L1P, UTP20, GRWD1, HNRNPH1, NSD1, PES1, DPH7, ZSCAN29, METTL1, NOL9, INO80, QTRT2, MKS1, SART3, AKAP8, NOP14, ATP6V1E1, LTV1, KANSL1, ZNF496, SETD6,
PAPOLA, KMT2D, GTF3C2, MTHFSD, UNK, ZNF879, WDR36, DKC1, NCBP3, BMS1, WDR73, MED23, KHSRP, WDR75, TIAL1, KDM2A, PUS1, REXO4, HIGD1A, EIF3D, GTF2E2, SDAD1, IMPDH2, CREBBP, CACTIN,
NFATC2IP, EIF2B1, EP300, ZNF765, NAT10, CPSF7, PPAN, EDC4, SFPQ, SUPT20H, RBBP6, ZNF558, RSL1D1, AGAP6, NDUFB8, INTS11, DERL2, IPO4, GIGYF1, TSR2, EXOSC2, ATAD3B, ZFP62, TUT1, MCM3AP-AS1,
PPWD1, HNRNPM, SMARCAD1, NLE1, MSH6, ZNF212, TTC17, C18orf32, DHX37, RETREG3, TRMT2A, METTL3, BRD4, METTL25B, NUP85, PMS1, LRRC41, WDR4, ZC3H18, DNAJC2, EHMT1, TTI1, DDX11, RTL8C, NVL,
SLC38A9, ORC2, ZBED4, RPS5, RAP2A, TBP, CDAN1, ZNF335, SERINC1, PAXBP1, ZSCAN12, BRD1, CCNT2, PCNX3, PRPF8, ZBTB39, ANKRD49, RBM39, NIPBL, ZNF623, SF3B3, ANAPC2, TRMT44, TFAP4, MIS12,
ZNF263, MOCS2, INTS14, FAAP100, COG3, GPBP1L1, TRIP11, GNAQ, SYVN1, TAS2R5, DNMT3B, ZNF32-AS2, SRSF7, USP7, DAXX, TRMT5, RNF11, PFDN1, ZNF16, PFAS, PDZD11, MDM4, ARID1A, FNBP4, WDR27,
CMTR2, NOL10, CLASRP, MAPRE2, SETD4, DUS1L, U2SURP, MAP3K4, RNF31, ABCF1, EDC3, EIF3G, ZNF207, ZBTB26, ZNF317, BIRC6, LARS1, PSMG4, SAFB, NELFA, FTSJ3, RALGAPB, ZNF300, DHX33, DDX10
